Organism: Homo sapiens
Source: Harmonizome dataset CCLE Cell Line Gene Mutation Profiles
Set type: cell line
Association: gene-cell line associations by mutation of gene in cell line
Measurement: gene mutation by hybrid capture sequencing

Genes (108):
- VEGFC (vascular endothelial growth factor C)
- IL1R1 (interleukin 1 receptor type 1)
- BCL9 (BCL9 transcription coactivator)
- VRK2 (VRK serine/threonine kinase 2)
- KAT6B (lysine acetyltransferase 6B)
- PRKDC (protein kinase, DNA-activated, catalytic subunit)
- GRIK1 (glutamate ionotropic receptor kainate type subunit 1)
- CXCL12 (C-X-C motif chemokine ligand 12)
- NR1H2 (nuclear receptor subfamily 1 group H member 2)
- MAP3K14 (mitogen-activated protein kinase kinase kinase 14)
- RASGRF1 (Ras protein specific guanine nucleotide releasing factor 1)
- RIPK2 (receptor interacting serine/threonine kinase 2)
- MAPKAPK3 (MAPK activated protein kinase 3)
- TG (thyroglobulin)
- NFIA (nuclear factor I A)
- MAP3K1 (mitogen-activated protein kinase kinase kinase 1)
- ADAM22 (ADAM metallopeptidase domain 22)
- TRPM7 (transient receptor potential cation channel subfamily M member 7)
- CDK11B (cyclin dependent kinase 11B)
- NONO (non-POU domain containing octamer binding)
- CSNK1A1L (casein kinase 1 alpha 1 like)
- PRKX (protein kinase cAMP-dependent X-linked catalytic subunit)
- EPHA6 (EPH receptor A6)
- ADAM17 (ADAM metallopeptidase domain 17)
- MARK1 (microtubule affinity regulating kinase 1)
- CLTC (clathrin heavy chain)
- GRIA3 (glutamate ionotropic receptor AMPA type subunit 3)
- KMT2C (lysine methyltransferase 2C)
- MSH3 (mutS homolog 3)
- STRADB (STE20 related adaptor beta)
- CNTN5 (contactin 5)
- SIRT1 (sirtuin 1)
- TRIO (trio Rho guanine nucleotide exchange factor)
- AURKC (aurora kinase C)
- STK31 (serine/threonine kinase 31)
- NEXMIF (neurite extension and migration factor)
- RIOK1 (RIO kinase 1)
- EP300 (EP300 lysine acetyltransferase)
- BTRC (beta-transducin repeat containing E3 ubiquitin protein ligase)
- MECOM (MDS1 and EVI1 complex locus)
- MLLT6 (MLLT6, PHD finger containing)
- LRP1B (LDL receptor related protein 1B)
- RHPN2 (rhophilin Rho GTPase binding protein 2)
- PAX3 (paired box 3)
- SPP1 (secreted phosphoprotein 1)
- BMP4 (bone morphogenetic protein 4)
- ADAMTS19 (ADAM metallopeptidase with thrombospondin type 1 motif 19)
- RAPGEF2 (Rap guanine nucleotide exchange factor 2)
- EPS15 (epidermal growth factor receptor pathway substrate 15)
- HIF1A (hypoxia inducible factor 1 subunit alpha)
- APC (APC regulator of Wnt signaling pathway)
- ISG15 (ISG15 ubiquitin like modifier)
- KRAS (KRas proto-oncogene, GTPase)
- NCAM1 (neural cell adhesion molecule 1)
- TTN (titin)
- HERC2 (HECT and RLD domain containing E3 ubiquitin protein ligase 2)
- GHR (growth hormone receptor)
- EIF3A (eukaryotic translation initiation factor 3 subunit A)
- WNK3 (WNK lysine deficient protein kinase 3)
- ITPR2 (inositol 1,4,5-trisphosphate receptor type 2)
- ADAM32 (ADAM metallopeptidase domain 32)
- BTG1 (BTG anti-proliferation factor 1)
- CARD10 (caspase recruitment domain family member 10)
- RPS6KA5 (ribosomal protein S6 kinase A5)
- ADAMTS2 (ADAM metallopeptidase with thrombospondin type 1 motif 2)
- NPR1 (natriuretic peptide receptor 1)
- STK36 (serine/threonine kinase 36)
- CHUK (component of inhibitor of nuclear factor kappa B kinase complex)
- RAG1 (recombination activating 1)
- PRKG2 (protein kinase cGMP-dependent 2)
- CCND2 (cyclin D2)
- CEP43 (centrosomal protein 43)
- CREB3L2 (cAMP responsive element binding protein 3 like 2)
- HDAC2 (histone deacetylase 2)
- PML (PML nuclear body scaffold)
- CAD (carbamoyl-phosphate synthetase 2, aspartate transcarbamylase, and dihydroorotase)
- DYRK1A (dual specificity tyrosine phosphorylation regulated kinase 1A)
- MSH6 (mutS homolog 6)
- PIK3C2G (phosphatidylinositol-4-phosphate 3-kinase catalytic subunit type 2 gamma)
- OBSCN (obscurin, cytoskeletal calmodulin and titin-interacting RhoGEF)
- LRGUK (leucine rich repeats and guanylate kinase domain containing)
- GUCY2C (guanylate cyclase 2C)
- MAP2K7 (mitogen-activated protein kinase kinase 7)
- ILK (integrin linked kinase)
- STARD3 (StAR related lipid transfer domain containing 3)
- MAP4K2 (mitogen-activated protein kinase kinase kinase kinase 2)
- MAML3 (mastermind like transcriptional coactivator 3)
- DNMT1 (DNA methyltransferase 1)
- TRIM33 (tripartite motif containing 33)
- UNC13C (unc-13 homolog C)
- DPYD (dihydropyrimidine dehydrogenase)
- CHIC2 (cysteine rich hydrophobic domain 2)
- NEK3 (NIMA related kinase 3)
- EPHB1 (EPH receptor B1)
- AKAP12 (A-kinase anchoring protein 12)
- VEGFD (vascular endothelial growth factor D)
- TSC1 (TSC complex subunit 1)
- ESR2 (estrogen receptor 2)
- CSNK1G3 (casein kinase 1 gamma 3)
- TRPS1 (transcriptional repressor GATA binding 1)
- MAPK12 (mitogen-activated protein kinase 12)
- FLI1 (Fli-1 proto-oncogene, ETS transcription factor)
- PGGT1B (protein geranylgeranyltransferase type I subunit beta)
- FASN (fatty acid synthase)
- ADAM28 (ADAM metallopeptidase domain 28)
- DGKG (diacylglycerol kinase gamma)
- MAF (MAF bZIP transcription factor)
- CLTCL1 (clathrin heavy chain like 1)

Set: SW620
